Progressive spondyloepimetaphyseal dysplasia-short stature-short fourth metatarsals-intellectual disability syndrome
Homo sapiens, Orphanet rare diseases and associated genes

A rare genetic multiple congenital anomalies/dysmorphic syndrome characterized by global developmental delay and intellectual disability, progressive spondyloepimetaphyseal dysplasia, short stature, short fourth metatarsals, and dysmorphic craniofacial features (including microcephaly, hypertelorism, epicanthal folds, mild ptosis, strabismus, malar hypoplasia, short nose, depressed nasal bridge, full lips, small, low-set ears, and short neck). Craniosynostosis, generalized hypotonia, as well as asymmetry of the cerebral hemispheres and mild thinning of the corpus callosum on brain imaging have also been described.

Identifier: ORPHA:457395
Parent terms: is a Spondyloepiphyseal dysplasia and spondyloepimetaphyseal dysplasia; is a Malformation syndrome with short stature; is a Multiple congenital anomalies/dysmorphic syndrome-intellectual disability; is a Genetic multiple congenital anomalies/dysmorphic syndrome-intellectual disability; is a Genetic malformation syndrome with short stature

Associated genes (1):
- RSPRY1 (ring finger and SPRY domain containing 1): disease-causing germline mutation(s) (loss of function), PMID:26365341
